regulation of motor neuron axon guidance
Danio rerio, Gene Ontology annotations

Any process that modulates the frequency, rate or extent of motor neuron axon guidance.

Identifier: GO:1905812
Synonyms: regulation of motoneuron axon guidance; regulation of motor axon guidance; regulation of motor axon pathfinding
Parent terms: is a regulation of axon guidance
Regulates: regulates motor neuron axon guidance
Aspect: biological process
Evidence codes: IMP mutant phenotype

Genes annotated directly (4):
- sox2 (SRY-box transcription factor 2): acts upstream of or within, IMP PMID:32292330
- srp54 (signal recognition particle 54): acts upstream of or within, IMP PMID:40328346
- col15a1b (collagen, type XV, alpha 1b): acts upstream of or within, IMP PMID:26937007
- reep1 (receptor accessory protein 1): acts upstream of or within, IMP PMID:36834939
